Organism: Xenopus tropicalis
Source: Gene Ontology annotations
Aspect: molecular function
Evidence codes: IBA biological aspect of ancestor; IEA electronic annotation

Genes annotated directly (1):
- bbox1: enables, IEA; IBA

GO term: gamma-butyrobetaine dioxygenase activity
Catalysis of the reaction: 2-oxoglutarate + 4-(trimethylammonio)butanoate + O2 = carnitine + CO2 + succinate.
Identifier: GO:0008336
Synonyms: g-butyrobetaine dioxygenase activity; gamma-butyrobetaine,2-oxoglutarate dioxygenase activity
Parent terms: is a 2-oxoglutarate-dependent dioxygenase activity
